# Highly expressed in Embryonic stem cell H9

Organism: Rattus norvegicus
Source: miEAA, Cellular miRNAome Highly expressed mature

microRNAs (5):
rno-miR-21-5p rno-miR-191a-5p rno-miR-92a-3p rno-miR-148a-3p rno-miR-92b-3p
